Gene list: chorionic cell line
Species: Homo sapiens
Database: Harmonizome dataset TISSUES Text-mining Tissue Protein Expression Evidence Scores
Set type: tissue
Association: protein-tissue associations from automated text-mining of biomedical literature
Measurement: association by text-mining

Genes (598):
HLA-G, CSH2, GCM1, ERVFRD-1, STARD7, ERVW-1, CSH1, F2R, ABCG2, CGA, HSD17B1, ERV3-1, MFSD2A, CYP19A1, STS, HLA-E, NR5A1, GCH1, ETS2, TFAP2A, HSD11B2, LEP, HLA-C, CDH1, CREB1,
LGALS1, HTRA4, LGALS13, MMP2, TRERF1, PAPPA2, SLC38A2, ZNHIT2, FCGRT, SLC38A1, SLC1A5, MMP9, GH2, HLA-A, SLC16A2, ARSH, CSF1R, JUN, PSG3, PSG9, PSG5, FDX1, TEAD3, PIGF, GNRHR,
STAT3, MRPS7, GATAD1, FBXW8, SLC6A4, SLC22A9, ALPG, SLC22A11, NFIA, ALPP, ESR1, PSMD8, CNN3, PLAC1, TFPI2, GH1, B2M, ANXA5, PGF, HSD3B1, RXRA, CCN3, LNPEP, MGAT4B, PPP1R13B,
SLC25A5, DSCR4, ALPL, B3GALT5, DLX4, HSD17B1P1, DNASE1, GJA5, CYP1A1, MMP15, LHCGR, MGAT4A, NR2F6, CASP3, BOK, TNF, TIMP1, TF, FLT1, INSL4, ISCU, CSHL1, PAEP, CASP14, SLC52A1,
MTA3, MMP26, UBP1, EBF4, IGF2, LVRN, CREM, NR3C1, TP53, LEPR, CGB3, IL1B, TGFB1, RTCB, SP1, TFRC, SLC23A2, HLA-B, ABCB1, TMED2, COL21A1, IGF1, SLC46A1, PDLIM5, ASCL3,
CREB3L1, CPM, JAK2, KCNJ15, SULT2A1, PPARG, NHLH1, GATA2, FOLR3, SERPINA3, CIITA, PDGFB, HSD17B6, CTBS, RAPGEF3, RPL29, NFIB, SULT1E1, FOS, STAR, NCR2, CASP4, MTF2, RASGEF1B, HCG4P11,
HLA-F, RRM2, EZR, TUBB4B, THRB, SMAD3, SLC2A1, PPME1, RXRB, RBBP4, SULT2B1, TIMP2, MAFG, KRT18, GNRH1, CGB7, HIF1A, CGB5, RAB15, SLC19A1, GATA3, HMOX1, AHR, PLIN2, FN1,
CGB8, CDC123, SULT1C2, ACSL6, NFIX, ERAP1, TAF7, IFNA1, RB1, HDAC9, HPSE, ATP7A, MMP14, CREBBP, POR, TADA1, NCR3, HERC1, PGR, PLAU, SMR3A, PCTP, MTBP, SLC2A9, TIMP4,
CTCF, MNX1, STOX1, LGALS14, UBA2, CSF1, TCL1A, TCL1B, HERPUD1, KIF7, SLC13A4, LOC102724852, DUSP9, SMAD2, GNRH2, TFAP4, SPATA7, AKT1, GLIS2, THRSP, OR1J2, TGFB2, SLC3A2, CYP51A1, SYDE1,
TIMP3, HSD3B2, FOLR2, ABCC2, ATF1, IGSF5, MDM2, CSF2, LYPD1, CASP9, RARA, DNAH8, THRA, VASH2, ITGA11, HDAC2, NR2C2, LIFR, ENDOU, COX10, ID2, GJA1, PALLD, LPIN3, PFKFB3,
CASP8, PRL, MED13, DHFR, NOMO1, ASCL2, CXADR, MAP1LC3B, GJB2, PDZK1, KRT7, BECN1, RHOB, SLC29A1, OCM2, PTTG1, ST6GALNAC2, TGIF1, OCM, ADAMTS12, DLX3, CD9, LDLR, KLRC1, INS,
NHERF4, CUL7, MUC1, KLRD1, HSD11B1, AGT, MAPK3, CRH, RASA1, NF1, RBM14, CEBPE, NFE2L3, BAX, DIO1, PRSS8, TEF, LPIN1, CRIP2, GPANK1, TAP1, PCNA, IL2, KHDRBS1, MCM7,
FLNB, LGALS4, SLC29A2, HEPH, ITGB1, HSD17B2, DBT, REN, SCARB1, FOXF2, SLC7A5, ST3GAL2, GCOM1, DEPTOR, CEBPB, DNMT3B, ADCY2, ITGA5, M6PR, FLOT1, GTF2B, TXNRD2, HRAS, CHURC1, IL1A,
IK, GATA6, FBXW2, FLT4, SLC27A1, IGFBP7, EFNA4, MMP23B, SERPINE1, LGALS7, POLR1D, DENR, CCL14, BCKDHB, CCNB1, RPN1, VDR, SLPI, SF1, AKT3, PFDN1, SLC11A2, WASH7P, DNMT3A, CD36,
WASHC1, CCR1, MME, EIF4EBP1, FASLG, WASH6P, SLC29A3, PKIA, NID1, MGAT5, ATP2B1, EGFR, ITGA6, FOLR1, SLC19A3, ACSL5, GKN1, DSP, AANAT, PLG, ADAM12, KLF6, MUC15, ZFYVE1, KLF7,
PEX1, NR2F2, NCOA6, DNMT1, ADM, OSM, PARK7, CTSC, MMP24, CALR, SLC7A8, DENND2B, ESRRA, ONECUT3, GHRHR, GSX1, SLCO2B1, NR0B1, STRBP, EGR1, CRCP, IGF1R, SPON2, HOXA10, CP,
SRC, SLC5A5, OPHN1, SLC16A1, NFIC, DYSF, DPP4, CDX2, MYOF, MAFF, SLC25A6, IL6, SLC51A, PAK4, ABCB4, HLX, SLC40A1, IRF1, BRMS1, DDC, TGFB3, BRMS1L, CHFR, OLR1, SRSF5,
SLC30A5, TAGLN2, PROKR1, SLC5A6, NR1H2, HES4, MAPK14, RLN2, HDAC1, DUSP5, HES2, LAMA5, YBX1, NBL1, SLC39A4, PROKR2, KMT2B, MAF, LAMB2, EOMES, PROK1, MMP10, SLC2A6, PRDX5, SCARB2,
USP7, MIF, UNC5A, PXDN, STAC, SLC15A4, ACSL4, MAS1, SLC19A2, IDO1, MAN1A1, HOXB6, SLC38A4, SLC22A3, MMP17, PLS3, RPS6, SLC7A1, CD274, SCNN1A, MEPE, VLDLR, LIPA, NHERF1, PCBP1,
SLC39A8, SENP1, NPAT, SLC39A14, ETS1, NIPBL, TTN, FUT7, CYP17A1, IRS1, ACD, IRAK2, CCNG2, MAPK11, MMP28, TTR, HOXC6, ADIPOR2, FURIN, CDH11, IMPDH2, GNRHR2, GRK2, SCD5, HAND1,
SLC26A4, TAPBP, MT2A, SAA4, AGTR2, AKR1C3, TRO, PDGFA, PPIG, AKAP12, TFPI, LAMC1, VASH1, H2AC7, H2AC14, H2AC12, GRN, H2AJ, TNP1, ST3GAL1, MACROH2A2, GPC3, ADRA2A, RARB, SLC28A2,
H2AC17, H2AB1, H2AB2, ADORA2B, H2AZ2, PDCD1, H2AC11, ADAM19, ATP1A4, CYP1B1, ADIPOR1, AGPAT2, ADAMTS3, H2AC8, H2AC4, PHYH, SULT1A3, RIPK4, JUP, SLC35A2, RAPGEF4, ZSCAN1, NCR1, BEND3, UNC5B,
FLOT2, PZP, LILRB1, ZBTB7B, ROBO4, MARK3, HOXA11, MIR93, TXNRD1, NCAM1, MACROH2A1, PAOX, NR1H3, INHBA, FGF7, UTS2, KRT83, ESRRB, FOXF1, APOH, VEGFB, RETN, HTRA1, FABP3, KRT81,
LGALS3, HLA-DRB4, C4A, NMUR2, CXCL12, GLB1, NFYA, HLA-DRB5, MMP16, FBLN5, NFE2, TK1, ADAM8, CNOT2, SEPSECS, NR6A1, TBK1, CD8A, LDHB, BAK1, SLCO1B3, PEG3, CALCRL
